Organism: Candida albicans SC5314
Source: Gene Ontology annotations
Aspect: biological process
Evidence codes: IBA biological aspect of ancestor; IEA electronic annotation; IGI genetic interaction; IMP mutant phenotype; ISS sequence or structural similarity

Genes annotated directly (3):
- BUD2 (Bud2p): acts upstream of or within, IMP PMID:16002653
- END3 (End3p): acts upstream of or within, IMP PMID:35234488; IEA
- SLA2 (Sla2p): acts upstream of or within, IGI with SGD:S000005187 PMID:11158313; IMP PMID:19778960; ISS PMID:10514569 | involved in, IBA

Genes annotated directly: involved in, IBA (16):
- AKL1 (serine/threonine protein kinase)
- CAALFM_C209710CA (uncharacterized protein)
- CAALFM_C307280CA (uncharacterized protein)
- CDC42 (Rho family GTPase)
- CRL1 (Rho family GTPase)
- CRN1 (Crn1p)
- ENT2
- MYO2 (myosin 2)
- MYO5 (myosin 5)
- PRK1 (serine/threonine protein kinase)
- RAC1 (Rho family GTPase)
- RHO1 (Rho family GTPase)
- RHO2 (Rho family GTPase)
- RHO3 (Rho family GTPase)
- SRV2 (adenylate cyclase-binding protein)
- TPM2 (tropomyosin)

Further genes annotated to more specific terms (20):
ABP2 ARC15 ARC18 ARC19 ARC35 ARC40 ARP2 ARP3 BNI1 BNR1 BZZ1 CAALFM_C204850CA CAALFM_C206770WA CAALFM_CR03520CA COF1 IQG1 PFY1 SAC6 SCP1 WAL1

GO term: actin filament organization
A process that is carried out at the cellular level which results in the assembly, arrangement of constituent parts, or disassembly of cytoskeletal structures comprising actin filaments. Includes processes that control the spatial distribution of actin filaments, such as organizing filaments into meshworks, bundles, or other structures, as by cross-linking.
Identifier: GO:0007015
Synonyms: actin filament organisation
Parent terms: is a supramolecular fiber organization; part of actin cytoskeleton organization
Child terms with annotated genes: actin polymerization or depolymerization (8); actin nucleation (9); actin filament network formation (2); actin crosslink formation (1); actin filament bundle organization (7); actin filament branching (1); actomyosin contractile ring assembly actin filament organization (1)
